GO term: misfolded protein binding
Species: Caenorhabditis elegans
Database: Gene Ontology annotations
Description: Binding to a misfolded protein.
Identifier: GO:0051787
Parent terms: is a protein binding
Aspect: molecular function
Evidence codes: IBA biological aspect of ancestor; IDA direct assay; ISS sequence or structural similarity

Genes annotated directly (2):
- ebax-1 (SWIM-type domain-containing protein): enables, IDA (has input sax-3) PMID:24012004
- dnj-7 (J domain-containing protein): enables, IBA; ISS PMID:12186849

Genes annotated directly: enables, IBA (4):
dnj-20 dnj-27 dnj-28 ZK688.5
